mRNA methylguanosine-cap decapping
Rattus norvegicus, Gene Ontology annotations

Cleavage of the 5'-methylguanosine-cap of an mRNA. The methylguanosine-cap is present at the 5'-end of eukaryotic mRNAs. Decapping inactivates translation initiation and promotes 5'-to-3' decay of mRNA.

Identifier: GO:0110156
Parent terms: is a mRNA metabolic process; is a RNA decapping
Child terms with annotated genes: deadenylation-dependent decapping of nuclear-transcribed mRNA (9); deadenylation-independent decapping of nuclear-transcribed mRNA (4)
Aspect: biological process
Evidence codes: IEA electronic annotation; ISO sequence orthology

Genes annotated directly (3):
- Dcp1a (decapping mRNA 1A): involved in, IEA; ISO
- Dcps (decapping enzyme, scavenger): involved in, ISO
- Nudt12 (nudix hydrolase 12): involved in, IEA; ISO

Further genes annotated to more specific terms (9):
Cnot7, Dcp1b, Dcp2, Edc3, Edc4, Noct, Pan3, Patl1, Patl2
